Organism: Homo sapiens
Source: miEAA, miRWalk GO mature

microRNAs (19):
- hsa-miR-19a-3p
- hsa-miR-877-3p
- hsa-miR-33b-5p
- hsa-miR-33a-5p
- hsa-miR-425-5p
- hsa-miR-758-3p
- hsa-miR-27a-3p
- hsa-miR-223-3p
- hsa-miR-26a-5p
- hsa-miR-1-3p
- hsa-miR-324-5p
- hsa-miR-185-5p
- hsa-miR-18a-3p
- hsa-miR-92a-3p
- hsa-miR-335-5p
- hsa-miR-615-3p
- hsa-miR-148b-3p
- hsa-miR-96-5p
- hsa-miR-26b-5p

microRNA set: GO0043691 reverse cholesterol transport
